Organism: Xenopus laevis
Source: Gene Ontology annotations
Aspect: cellular component
Evidence codes: IDA direct assay; IEA electronic annotation; ISS sequence or structural similarity

Genes annotated directly (2):
- itln1.L (intelectin 1 L homeolog): located in, IDA PMID:15537792
- scg5.L (secretogranin V L homeolog): located in, IEA; ISS

Genes annotated directly: located in, IEA (15):
- chga.S (chromogranin A S homeolog)
- ptprn.S (protein tyrosine phosphatase receptor type N S homeolog)
- rab11fip5.L (RAB11 family interacting protein 5 (class 1) L homeolog)
- ptprn.L (protein tyrosine phosphatase receptor type N L homeolog)
- chgb.L (chromogranin B L homeolog)
- chgb.S (chromogranin B S homeolog)
- slc17a9.L (solute carrier family 17 member 9 L homeolog)
- ptprn2.S (protein tyrosine phosphatase receptor type N2 S homeolog)
- slc17a9.S (solute carrier family 17 member 9 S homeolog)
- chga.L (chromogranin A L homeolog)
- scg2.S (secretogranin II S homeolog)
- rab3d.S (RAB3D, member RAS oncogene family S homeolog)
- scg2.L (secretogranin II L homeolog)
- rab3d.L (RAB3D, member RAS oncogene family L homeolog)
- scg5.S (secretogranin V S homeolog)

Further genes annotated to more specific terms (44):
anxa4.L, anxa4.S, astl2b.L, astl2d.3.L, astl2d.L, astl2e.2.L, astl2g.L, astl3c.L, atp8a1.L, atp8a1.S, cadps.L, calr.L, calr.S, calr3.L, clu.L, cyb561.L, dbh.S, dld.L, dld.S, dnajc5.S, dnm1.S, golga1.L, golga1.S, hexb.L, morn3.L,
morn3.S, myh9.L, myh9.S, npy.S, pcsk1.S, rab2a.S, rab2b.L, rab2b.S, racgap1.L, racgap1.S, scnn1a.L, scnn1a.S, slc30a2.L, slc30a2.S, slc30a8.L, syt1.S, syt5.L, tll2l.L, zpbp2.L

GO term: secretory granule
A small subcellular vesicle, surrounded by a membrane, that is formed from the Golgi apparatus and contains a highly concentrated protein destined for secretion. Secretory granules move towards the periphery of the cell and upon stimulation, their membranes fuse with the cell membrane, and their protein load is exteriorized. Processing of the contained protein may take place in secretory granules.
Identifier: GO:0030141
Parent terms: is a secretory vesicle; part of endomembrane system
Child terms with annotated genes: acrosomal vesicle (14); secretory granule membrane (15); dense core granule (2); secretory granule lumen (2); chromaffin granule (11); zymogen granule (4); cortical granule (13)
